Gene set: Malignant Cystosarcoma Phyllodes
Species: Homo sapiens
Database: Harmonizome dataset DisGeNET Gene-Disease Associations
Link: https://www.disgenet.org/browser/0/1/0/C0600066
Set type: disease
Association: gene-disease associations curated from genetic association studies
Measurement: genetic association by data aggregation from genome-wide association and other genetic association studies

Genes (16):
- CCL18 (C-C motif chemokine ligand 18)
- CCL5 (C-C motif chemokine ligand 5)
- CCR5 (C-C motif chemokine receptor 5)
- CDK4 (cyclin dependent kinase 4)
- CKAP4 (cytoskeleton associated protein 4)
- FLNA (filamin A)
- KIT (KIT proto-oncogene, receptor tyrosine kinase)
- KMT2D (lysine methyltransferase 2D)
- MDM2 (MDM2 proto-oncogene)
- MED12 (mediator complex subunit 12)
- RARA (retinoic acid receptor alpha)
- RPE65 (retinoid isomerohydrolase RPE65)
- SETD2 (SET domain containing 2, histone lysine methyltransferase)
- TP53 (tumor protein p53)
- TP63 (tumor protein p63)
- UVRAG (UV radiation resistance associated)
